Relations of Homo sapiens RFX7 in curated interaction databases, through Pathway Commons

RFX7 interacts with ANKRA2 (IntAct/BioGRID) [PMID 25752541, 31864703]; DTX2 (BioGRID) [PMID 35198878]; DYRK1A (BioGRID) [PMID 30773093, 31024071]; DYRK1B (IntAct/BioGRID) [PMID 32707033]; FMR1 (IntAct) [PMID 31413325]; GSK3A (BioGRID) [PMID 27684187]; H4C1 (BioGRID) [PMID 30804502]; H4C11 (BioGRID) [PMID 30804502]; H4C12 (BioGRID) [PMID 30804502]; H4C13 (BioGRID) [PMID 30804502]; H4C14 (BioGRID) [PMID 30804502]; H4C15 (BioGRID) [PMID 30804502]; H4C16 (BioGRID) [PMID 30804502]; H4C2 (BioGRID) [PMID 30804502]; H4C3 (BioGRID) [PMID 30804502]; H4C4 (BioGRID) [PMID 30804502]; H4C5 (BioGRID) [PMID 30804502]; H4C6 (BioGRID) [PMID 30804502]; H4C8 (BioGRID) [PMID 30804502]; H4C9 (BioGRID) [PMID 30804502]; IGHG1 (IntAct) [PMID 15174051]; MAPK3 (IntAct/BioGRID) [PMID 32707033]; MYC (IntAct) [PMID 21150319]; NFYC (IntAct/BioGRID) [PMID 35140242]; OTUB1 (IntAct/BioGRID) [PMID 26752685].
RFX7 interacts with POLR3H (BioGRID) [PMID 33961781]; RFX5 (IntAct/BioGRID) [PMID 28514442, 33961781]; RFXANK (IntAct/BioGRID) [PMID 25752541, 31864703, 33961781]; SLC16A11 (IntAct) [PMID 28666119]; VIRMA (BioGRID) [PMID 29507755]; YWHAB (IntAct/BioGRID) [PMID 28514442, 33961781, 36931259]; YWHAG (IntAct/BioGRID) [PMID 28514442, 33961781, 36931259]; YWHAH (IntAct/BioGRID) [PMID 28514442, 33961781, 36931259]; YWHAQ (IntAct/BioGRID) [PMID 28514442, 33961781, 36931259].